abnormal deiters cell morphology
Mus musculus (genes given as human orthologs), Harmonizome dataset MPO Gene-Phenotype Associations

any structural anomaly in the supporting cells of the spiral organ which are attached to the basement membrane and receive the hair cells between their free extremities (Mammalian Phenotype Ontology, MP_0004302)

Link: http://www.informatics.jax.org/searches/Phat.cgi?id=MP:0004302
Set type: phenotype
Association: gene-phenotype associations from phenotyping studies of knockout mice
Measurement: association by various assays depending on phenotype

Genes (7):
FGFR3 PSAP SPRY2 POU4F3 NR2F1 KCNMA1 TMC1
